Set: escherichia-coli
Species: Homo sapiens
Database: Harmonizome dataset Phosphosite Textmining Biological Term Annotations
Set type: biological term
Association: protein-biological term associations by occurrence of biological term in abstracts of publications describing phosphosite on protein
Measurement: association by text-mining

Genes (183):
ABCF1, ACACA, AKT1, AMPH, APC, APP, ATP7A, BAD, BCKDHA, BCKDK, BCL2L11, BLVRA, BRSK1, CACNA1C, CALD1, CALM1, CAMK1, CAMK4, CAMKK2, CASP6, CBLB, CBX5, CCNH, CDK1, CDK2,
CDK7, CDKN1B, CFTR, CHCHD3, CHEK2, CHRNA7, CNN1, COP1, CREB1, CRKL, CSNK2A1, CTNNB1, CTTN, DAPP1, DCTN1, DLG1, DLG2, DNM1, DUSP1, DUT, DYRK1A, EFNB2, EGFR, EGLN2, EIF2AK1,
EIF2B5, EIF2S1, EPOR, ETS1, F9, FES, FGFR1, FHIT, FLNA, GABRB1, GABRG2, GFPT1, GJA1, GNMT, GRIK2, GRIN1, GSK3A, GSK3B, GTF2I, GUK1, GYS1, H2AX, H3C1, HNRNPC, HSPB6,
ID3, IFNAR1, IGF2R, IL2RB, IL6ST, IRS1, KCNJ1, KDR, LRP6, MAP2K1, MAP2K6, MAPK1, MAPK14, MAPK15, MAPK3, MAPK8, MAPT, MCL1, MDM2, MEF2C, MNAT1, MPZL1, MTHFR, MYCN, MYL12B,
MYLK, MYOM1, NAXE, NCF1, NDC80, NF2, NFKBIA, NKX3-1, NME1, NOLC1, NPHS1, NRIP1, NUMB, NUMBL, PAG1, PAH, PDE4A, PDE5A, PDE6G, PDHA1, PDPK1, PIK3R1, PLCG1, PLCG2, PLK4,
POLR2A, PPP2CA, PRKAA1, PRKACA, PRKCQ, PRL, PTH1R, PTHLH, PTK2, PTK6, PTPN6, PTPRA, RAC1, RAD1, RAD51, RAD9A, RAF1, RELA, RIOK2, RPA2, RPS3, RPS6KA3, RPS6KB2, RXRA, SAT1,
SDC2, SLC12A3, SLC12A5, SLC6A3, SMAD2, SMAD3, SNCA, SOD2, SPR, STAT1, STAT3, STAT5A, STAT5B, STATH, STMN1, SULT4A1, SYN1, TAGLN, TAX1BP1, TGFBR2, TH, TLR5, TNNI3, TOP2A, TP53,
TPH2, TRPM7, TTK, VDR, VIM, VRK1, XBP1, ZFP36
